Disease: Schistosomiasis Japonica
Species: Homo sapiens
Database: Rat Genome Database disease ontology annotations
Description: Schistosomiasis caused by Schistosoma japonicum. It is endemic in the Far East and affects the bowel, liver, and spleen.
Identifier: DOID:9002433
Synonyms: schistosoma japonicum infection; schistosomiasis japonicum
Parent terms: is a intestinal schistosomiasis
Evidence codes: IAGP association of genotype and phenotype; IEP expression pattern; ISO sequence orthology

Genes annotated directly (7):
- CD1D (CD1d molecule): treatment, ISO PMID:33283278
- HLA-DQA1 (major histocompatibility complex, class II, DQ alpha 1): susceptibility, IAGP PMID:16042197
- IL18 (interleukin 18): treatment, ISO PMID:19467215
- IL33 (interleukin 33): IEP PMID:22590860 | severity, ISO PMID:25944738 | treatment, ISO PMID:25944738
- MIR223 (microRNA 223): IEP PMID:24330517 | treatment, ISO PMID:24330517
- PDCD1 (programmed cell death 1): IEP PMID:27792733; ISO PMID:27792733 | severity, ISO PMID:27792733
- SERPINH1 (serpin family H member 1): ISO PMID:31612672
